Organism: Bos taurus
Source: Gene Ontology annotations
Aspect: biological process
Evidence codes: IBA biological aspect of ancestor; IEA electronic annotation; ISS sequence or structural similarity

Genes annotated directly (4):
- BCL9 (BCL9 transcription coactivator): involved in, IEA; IBA
- BCL9L (BCL9 like): involved in, IEA; IBA
- CTNNB1 (catenin beta 1): involved in, ISS; IBA
- GATA3 (GATA binding protein 3): involved in, ISS

Genes annotated directly: involved in, IBA (16):
- DVL3 (dishevelled segment polarity protein 3)
- FRZB (frizzled related protein)
- FZD6 (frizzled class receptor 6)
- FZD8 (frizzled class receptor 8)
- FZD9 (frizzled class receptor 9)
- JUP (junction plakoglobin)
- SFRP1 (secreted frizzled related protein 1)
- SFRP5 (secreted frizzled related protein 5)
- TCF7 (transcription factor 7)
- TCF7L1 (transcription factor 7 like 1)
- WNT10B (Wnt family member 10B)
- WNT11 (Wnt family member 11)
- WNT16 (Wnt family member 16)
- WNT5A (Wnt family member 5A)
- WNT6 (Wnt family member 6)
- WNT7A (Wnt family member 7A)

Genes annotated directly: involved in, IBA; IEA (10):
- DVL1 (dishevelled segment polarity protein 1)
- FZD5 (frizzled class receptor 5)
- FZD7 (frizzled class receptor 7)
- LEF1 (lymphoid enhancer binding factor 1)
- WNT1 (Wnt family member 1)
- WNT10A (Wnt family member 10A)
- WNT2 (Wnt family member 2)
- WNT4 (Wnt family member 4)
- WNT8A (Wnt family member 8A)
- WNT8B (Wnt family member 8B)

Genes annotated directly: involved in, IEA (24):
EDN1, WNT9A, SIAH2, AXIN2, WNT3A, WNT2B, EP300, DVL2, RECK, EDNRA, EDNRB, KLF4, GSK3B, LRP6, LRP5, WNT3, CTNNBIP1, FZD10, DIXDC1, SNAI1, A0AAF6ZDH4, WNT7B, FRAT1, WNT9B

Further genes annotated to more specific terms (1):
- SMAD7 (SMAD family member 7)

GO term: canonical Wnt signaling pathway
A type of Wnt signaling pathway in which Wnt binding to its receptor on the surface of a target cell results in the by propagation of the molecular signals via beta-catenin, and end with a change in transcription of target genes. In this pathway, the activated receptor signals via downstream effectors that result in the inhibition of beta-catenin phosphorylation, thereby preventing degradation of beta-catenin. Stabilized beta-catenin can then accumulate and travel to the nucleus to trigger changes in transcription of target genes.
Identifier: GO:0060070
Synonyms: canonical Wnt receptor signaling pathway; canonical Wnt-activated signaling pathway; Wnt receptor signaling pathway through beta-catenin; Wnt receptor signaling pathway via beta-catenin; Wnt receptor signalling pathway through beta-catenin
Parent terms: is a Wnt signaling pathway
Child terms with annotated genes: beta-catenin destruction complex disassembly (1)
